Oligodendrocytes, Skin
Homo sapiens, singleCellBase

Subtypes: Oligodendrocyte precursors
Papers: A single-cell atlas of the Human substantia nigra reveals cell-specific pathways associated with neurological disorders
Tissue: Skin

Markers, PMID 32826893 (1):
VCAN

Markers, PMID 32826893 (2):
MOBP, MOG

Markers, PMID 32826893 (2):
- MOBP (myelin associated oligodendrocyte basic protein)
- MOG (myelin oligodendrocyte glycoprotein)

Markers, PMID 32826893 (2):
- MOBP (myelin associated oligodendrocyte basic protein)
- MOG (myelin oligodendrocyte glycoprotein)
